wide mouth
Homo sapiens, Harmonizome dataset HPO Gene-Disease Associations

Distance between the oral commissures more than 2 SD above the mean. Alternatively, an apparently increased width of the oral aperture (subjective). (Human Phenotype Ontology, HP_0000154)

Link: http://compbio.charite.de/hpoweb/showterm?id=HP:0000154
Set type: phenotype
Association: gene-phenotype associations by mapping disease genes to disease phenotypes
Measurement: association by data aggregation

Genes (86):
ABCC9, ACTB, ACTG1, ADAMTSL2, ADSL, AGA, ANKRD11, AP1S2, AP4E1, AP4S1, ARID1A, ARID1B, ATIC, ATP10A, ATRX, B3GLCT, BAZ1B, CC2D2A, CD96, CDKL5, CLIP2, CYFIP1, DDX11, DHCR7, ELN,
EPHX1, FAM20C, GALNS, GLB1, GNS, GPC3, GPC4, GTF2I, GTF2IRD1, HDAC6, IDUA, INSR, IRX5, KCNJ8, LARP7, LIG4, LIMK1, MBD5, MECP2, MED12, MGAT2, MKS1, NALCN, NRXN1, NSUN2,
OCA2, OFD1, PIGL, PIK3CA, POLR1C, POLR1D, PTDSS1, RAB40AL, RAI1, RFC2, ROR2, RPGRIP1L, RPS6KA3, SALL1, SEC23A, SF3B4, SH3PXD2B, SKIC3, SMARCA2, SMARCA4, SMARCB1, SMARCE1, SNIP1, SNRPN, SOX11,
SRCAP, STRADA, TBL2, TCF4, TCOF1, TMCO1, TMEM67, TMEM70, UBE2A, UBE3A, UBE3B
